Compound: Alloxan
Species: Homo sapiens
Database: DSigDB
Evidence: text mining of abstracts

Genes named with it (18):
- ALB (albumin): PMID 22459453, 22309804, 20431804, 21845005, 24250557, 24826030
- BCL2 (BCL2 apoptosis regulator): PMID 24358773, 21864526, 23092809, 21982801, 23138840, 22138235
- CYCS (cytochrome c, somatic): PMID 22239106, 23092809, 21982801, 23138840, 22169161
- DIANPH: PMID 24623147, 24551816, 23926695, 21185580, 23261973, 19876811
- GCG (glucagon): PMID 20653050, 22356440, 24250557, 20610567, 20610567
- GCK (glucokinase): PMID 24583384, 23121873, 22356440, 22582095, 22129064, 24477542
- GPX1 (glutathione peroxidase 1): PMID 20657376, 21969757, 20510163, 21679354, 22435145, 20546046
- HSD11B1 (hydroxysteroid 11-beta dehydrogenase 1): PMID 23569963, 21771409, 21565691, 24710636, 23024468
- IGFBP1 (insulin like growth factor binding protein 1): PMID 24604317, 24604317, 22834984, 24916112, 24916112
- IL6 (interleukin 6): PMID 22340705, 22340705, 20362663, 23755976, 22129064, 23970406
- INS (insulin): PMID 22713935, 22156675, 24358773, 19828333, 22460192, 20945962
- INSR (insulin receptor): PMID 22221103, 22465205, 22349107, 20631000, 24477542
- ISYNA1 (inositol-3-phosphate synthase 1): PMID 21554121, 20819221, 22129064, 22489155, 22169161
- MPO (myeloperoxidase): PMID 22195355, 23418497, 22340705, 21554121, 24895226, 22944720
- OGT (O-linked N-acetylglucosamine (GlcNAc) transferase): PMID 20640461, 23301939, 21876430, 21540803, 24366041, 20165912
- SLC7A1 (solute carrier family 7 member 1): PMID 22013742, 22195355, 22645603, 20657376, 23926695, 23848339
- SOD1 (superoxide dismutase 1): PMID 20459023, 22013742, 21608438, 21454169, 21565691, 20819221
- TNF (tumor necrosis factor): PMID 22239106, 22340705, 22944720, 24991532, 22169161, 23737649
